Organism: Mus musculus
Source: MSigDB 2026.2.Mm, GO biological process

Members (11):
- Ascl2 (achaete-scute family bHLH transcription factor 2)
- Dnajb6 (DnaJ heat shock protein family (Hsp40) member B6)
- Dnmt3l (DNA methyltransferase 3-like)
- E2f7 (E2F transcription factor 7)
- E2f8 (E2F transcription factor 8)
- Fzd5 (frizzled class receptor 5)
- Gm42742
- Htra1 (HtrA serine peptidase 1)
- Map3k4 (mitogen-activated protein kinase kinase kinase 4)
- Paxip1 (PAX interacting (with transcription-activation domain) protein 1)
- Tmed2 (transmembrane p24 trafficking protein 2)

Gene list: GOBP_CHORION_DEVELOPMENT
chorion development
Exact source: GO:0060717
